Organism: Rattus norvegicus
Source: Gene Ontology annotations
Aspect: biological process
Further genes annotated only to more specific terms: 894
Evidence codes: IBA biological aspect of ancestor; IDA direct assay; IEA electronic annotation; IGI genetic interaction; ISO sequence orthology; ISS sequence or structural similarity

Genes annotated directly (10):
- Ddx23 (DEAD-box helicase 23): involved in, IBA; IEA
- Fra10ac1 (FRA10A associated CGG repeat 1): involved in, ISS; ISO
- Hnrnpc (heterogeneous nuclear ribonucleoprotein C): involved in, ISS; ISO
- Isy1 (ISY1 spliceosome associated protein): involved in, ISS; ISO
- Lsm3 (LSM3 homolog, U6 small nuclear RNA and mRNA degradation associated): acts upstream of or within, ISO | involved in, IEA; IBA; ISO
- Nova1 (NOVA alternative splicing regulator 1): acts upstream of or within, ISO | involved in, IBA
- Sf3b4 (splicing factor 3B subunit 4): acts upstream of or within, ISO | involved in, ISS; IBA; IEA; ISO
- Snu13l1 (small nuclear ribonucleoprotein 13 like 1): involved in, IBA; IEA
- Ythdc1 (YTH N6-methyladenosine RNA binding protein C1): involved in, IDA PMID:10564280; IBA
- Zrsr2 (zinc finger (CCCH type), RNA binding motif and serine/arginine rich 2): involved in, IGI with Zrsr2-ps1 PMID:33691379; IEA; IBA; ISO

Genes annotated directly: involved in, IEA; IBA (10):
- Ddx41l1 (DEAD-box helicase 41 like 1)
- Gcfc2 (GC-rich sequence DNA-binding factor 2)
- LOC108350623 (small nuclear ribonucleoprotein F-like)
- LOC120100604 (small nuclear ribonucleoprotein G-like)
- Lsm6 (LSM6 homolog, U6 small nuclear RNA and mRNA degradation associated)
- Lsm6l1 (LSM6 homolog, U6 small nuclear RNA and mRNA degradation associated like 1)
- Txnl4b (thioredoxin-like 4B)
- U2af1 (U2 small nuclear RNA auxiliary factor 1)
- U2af1l4 (U2 small nuclear RNA auxiliary factor 1-like 4)
- Zcrb1 (zinc finger CCHC-type and RNA binding motif containing 1)

Genes annotated directly: involved in, IEA; ISO (35):
Sf3a3, Lsm4, Snrpc, Lsm8, Htatsf1, Naa12, Snrpe, Lsm7, Usp39, Aqr, Prpf3, Dhx16, Ess2, Sf3b2, Bcas2, Srsf10, Magohb, Snrpepl2, Cdc40, Rbm14, Prpf8, Snrpd2, Zmat2, Prpf4, Ddx41,
Lsm2, Ppie, Txnl4a, U2af2, Sf3a1, Cenatac, Usp49, Snw1, Sart1, Zfp830

Genes annotated directly: involved in, ISS; IBA; ISO (6):
Bud13, Casc3, Hnrnpa2b1, Ik, Snu13, Tra2b

Genes annotated directly: involved in, IBA (33):
Snrpn, Rbmxl1b, Snrnp35, Rbm44, Snrpa, Rbm48, Rbmx, Dhx40, Cwf19l1, ENSRNOG00000069815, Rnpc3, Rnf113a2, Rbmxl1, Nova2, Ctnnbl1, Rbmy1j, Mfap1al1, Hnrnpa3, Rbm41, Cirbp, Hnrnpa1, Rbm3, Lsm5l1, ENSRNOG00000063783, Rnps1,
C3h9orf78, Rbm10, Ncbp2, Nucleolin, AABR07048397.1, Rbm5, Prpf38b, Rbm6

Genes annotated directly: involved in, ISO (11):
- Srrm2 (serine/arginine repetitive matrix 2)
- Cactin (cactin, spliceosome C complex subunit)
- Tra2a (transformer 2 alpha)
- Cwc25 (CWC25 spliceosome associated protein)
- Ppil1 (peptidylprolyl isomerase like 1)
- Lsm5 (LSM5 homolog, U6 small nuclear RNA and mRNA degradation associated)
- Mettl3 (methyltransferase 3, N6-adenosine-methyltransferase complex catalytic subunit)
- Snrpd3 (small nuclear ribonucleoprotein D3 polypeptide)
- Snrpd1 (small nuclear ribonucleoprotein D1 polypeptide)
- Mettl14 (methyltransferase 14, N6-adenosine-methyltransferase non-catalytic subunit)
- Cwc22 (CWC22 spliceosome associated protein)

Genes annotated directly: involved in, IEA; ISS; ISO (4):
Cwc15, Rsrc1, Smu1, Wbp4

Genes annotated directly: acts upstream of or within, ISO (5):
Dbr1, Fbxo24, Gpatch8, Ints15, Sugp1

Genes annotated directly: acts upstream of or within, ISO | involved in, IEA; ISO (4):
- Cwf19l2 (CWF19 like cell cycle control factor 2)
- Prpf31 (pre-mRNA processing factor 31)
- Sf3b1 (splicing factor 3b, subunit 1)
- Sf3b6 (splicing factor 3B, subunit 6)

Genes annotated directly: involved in, IBA; ISO (6):
Ddx39a Ddx39b Mfap1a Rnf113a1 Snrpb2 Wdr83

Genes annotated directly: involved in, IEA; ISS; IBA; ISO (8):
Prpf6, Crnkl1, Prpf19, Cdc5l, Xab2, Phf5a, Rbmx2, Plrg1

Genes annotated directly: involved in, IBA; IEA; ISO (7):
- Bud31 (BUD31 spliceosome associated protein)
- Dhx38 (DEAH-box helicase 38)
- Eftud2 (elongation factor Tu GTP binding domain containing 2)
- Prpf38a (pre-mRNA processing factor 38A)
- Sart3 (spliceosome associated factor 3, U4/U6 recycling protein)
- Sf3b3 (splicing factor 3b, subunit 3)
- Snrnp70 (small nuclear ribonucleoprotein U1 subunit 70)

Genes annotated directly: involved in, IEA (19):
- Snrnp25 (small nuclear ribonucleoprotein U11/U12 subunit 25)
- Nhp2 (NHP2 ribonucleoprotein)
- LOC100912568 (probable ATP-dependent RNA helicase DDX41-like)
- Yju2b (YJU2 splicing factor homolog B)
- Strap (serine/threonine kinase receptor associated protein)
- LOC120099250 (U1 small nuclear ribonucleoprotein C-like)
- Sf1 (splicing factor 1)
- Yju2l1 (YJU2 splicing factor like 1)
- Paxbp1 (PAX3 and PAX7 binding protein 1)
- LOC134482366 (splicing factor YJU2-like)
- LOC120098617 (small nuclear ribonucleoprotein E-like)
- ENSRNOG00000063412
- Slu7 (spliceosome associated SLU7)
- Yju2 (YJU2 splicing factor)
- LOC134479427 (splicing factor YJU2-like)
- Tfip11 (tuftelin interacting protein 11)
- Rbm17 (RNA binding motif protein 17)
- Celf4 (CUGBP, Elav-like family member 4)
- Linc00176 (long intergenic non-protein coding RNA 176)

Genes annotated directly: involved in, ISS; IEA; ISO (4):
- Rbm8a (RNA binding motif protein 8A)
- Sf3a2 (splicing factor 3A subunit 2)
- Snrnp200 (small nuclear ribonucleoprotein U5 subunit 200)
- Syf2 (SYF2 pre-mRNA-splicing factor)

Genes annotated directly: involved in, IEA; IBA; ISO (7):
Dhx8, Gpkow, Sf3b5, Snrpa1, Snrpf, Snrpg, Snrpgl1

Genes annotated directly: involved in, ISS; IBA; IEA; ISO (4):
Ddx46, Snip1, Eif4a3, Snrpb

Shown not to apply (1):
- Mettl3 : involved in, ISO

GO term: mRNA splicing, via spliceosome
The joining together of exons from one or more primary transcripts of messenger RNA (mRNA) and the excision of intron sequences, via a spliceosomal mechanism, so that mRNA consisting only of the joined exons is produced.
Identifier: GO:0000398
Synonyms: nuclear mRNA splicing, via spliceosome
Parent terms: is a RNA splicing, via transesterification reactions with bulged adenosine as nucleophile; is a mRNA processing
Child terms with annotated genes: spliceosomal complex assembly (203); mRNA trans splicing, via spliceosome (670); alternative mRNA splicing, via spliceosome (30); spliceosomal snRNP assembly (730); spliceosomal complex disassembly (3); spliceosomal conformational changes to generate catalytic conformation (8); mRNA cis splicing, via spliceosome (121); spliceosome-depend formation of circular RNA (4)
